Compound: PD231064
Species: Homo sapiens
Database: Probes & Drugs

Targets (4):
- ALDH1A1 (aldehyde dehydrogenase 1 family member A1): biochemical pActivity 6.35
- FFP: biochemical pActivity 4.3
- HTT (huntingtin): biochemical pActivity 5.05
- RORC (RAR related orphan receptor C): biochemical pActivity 5.7
